Disease: Prostatic Neoplasms (part 2 of 2)
Species: Homo sapiens
Database: Rat Genome Database disease ontology annotations
Description: Tumors or cancer of the PROSTATE.
Identifier: DOID:9002304
Synonyms: prostate neoplasm; prostate neoplasms; prostatic neoplasm
Parent terms: is a prostate disease; is a Male Genital Neoplasms
Child terms with annotated genes: prostate cancer (1425)
Further genes annotated only to more specific terms: 1215
Evidence codes: EXP inferred from experiment; IAGP association of genotype and phenotype; IDA direct assay; IEA electronic annotation; IEP expression pattern; IMP mutant phenotype; ISO sequence orthology; TAS traceable author statement

Genes annotated directly, continued:
- MTHFR: EXP from CTD PMID:17967524
- ETV3: EXP from CTD PMID:29610475
- CHD1 (chromodomain helicase DNA binding protein 1): EXP from CTD PMID:29610475
- CAV1: EXP from CTD PMID:15948133; ISO PMID:11751529 | disease progression, ISO PMID:17786030
- JUP: EXP from CTD PMID:17013881
- TCP1 (t-complex 1): EXP from CTD PMID:17566973
- ADAM9: EXP from CTD PMID:17018608
- ANXA1: EXP from CTD PMID:17566973
- IL6: EXP from CTD PMID:15672864
- ATM: EXP from CTD PMID:17502119; IEP PMID:14983937
- FOXA3: EXP from CTD PMID:22919386
- PML: EXP from CTD PMID:29335545
- WASF3: EXP from CTD PMID:29610475
- SETD2: EXP from CTD PMID:29610475
- HNRNPH1: EXP from CTD PMID:17566973
- EWSR1: EXP from CTD PMID:27783944
- SPINK1 (serine peptidase inhibitor Kazal type 1): EXP from CTD PMID:25735316
- ACP3: IDA PMID:15240830
- CYP2E1: EXP from CTD PMID:12771559
- EPCAM: EXP from CTD PMID:17013881
- PCDH8: EXP from CTD PMID:19208208
- NCOA7: EXP from CTD PMID:29662167
- OLFM1: EXP from CTD PMID:19208208
- HPN: EXP from CTD PMID:15583422
- TPD52: EXP from CTD PMID:17875733
- IGFBP6: EXP from CTD PMID:15846301
- JUN: IEP PMID:17634427 | disease progression, IDA PMID:17634427
- SIL1 (SIL1 nucleotide exchange factor): EXP from CTD PMID:17013881
- ELAC2: EXP from CTD PMID:16114055
- MIF: EXP from CTD PMID:17728788
- LDHB: EXP from CTD PMID:17566973
- JMJD6: EXP from CTD PMID:30619488
- MC2R (melanocortin 2 receptor): EXP from CTD PMID:17013881
- EMP1: EXP from CTD PMID:17199135
- NBN (nibrin): EXP from CTD PMID:14973119
- ACE: EXP from CTD PMID:17465223
- AURKB: IEP PMID:16707419
- NEAT1: EXP from CTD PMID:29662167
- SRD5A1: EXP from CTD PMID:18500220; ISO PMID:17707058
- GNMT: EXP from CTD PMID:17332283
- TGFB1 (transforming growth factor beta 1): EXP from CTD PMID:15159307
- SLC26A4: EXP from CTD PMID:17013881
- IL17RC: EXP from CTD PMID:17603628
- BRPF1 (bromodomain and PHD finger containing 1): EXP from CTD PMID:29610475
- CTLA4: ISO PMID:9223321
- PGRMC1: EXP from CTD PMID:17199135
- EPHX1: EXP from CTD PMID:17919073
- LIFR: EXP from CTD PMID:19208208
- LRP1B: EXP from CTD PMID:29662167
- RGMB: EXP from CTD PMID:29662167
- PDE4D: EXP from CTD PMID:16740699
- CENPF: EXP from CTD PMID:29581250
- CYP3A43: EXP from CTD PMID:15894682
- TXNDC5: EXP from CTD PMID:17199135
- HSP90AB1 (heat shock protein 90 alpha family class B member 1): EXP from CTD PMID:17566973
- MAPK9: EXP from CTD PMID:32512071
- VIM: EXP from CTD PMID:17566973
- TYMS: EXP from CTD PMID:15999119
- GSTM3: EXP from CTD PMID:14968442
- ARHGEF5: EXP from CTD PMID:17013881
- KAT6A: EXP from CTD PMID:29662167
- IDH1: EXP from CTD PMID:29610475
- AMACR: EXP from CTD PMID:17173048; IEP PMID:20003233
- USO1: EXP from CTD PMID:17013881
- TPBG (trophoblast glycoprotein): EXP from CTD PMID:17013881
- ZFHX3: EXP from CTD PMID:16637072
- LAMB2: EXP from CTD PMID:17013881
- CAPNS1: EXP from CTD PMID:17013881
- PON1: EXP from CTD PMID:12783936
- DCXR (dicarbonyl and L-xylulose reductase): EXP from CTD PMID:17013881
- TLR6: EXP from CTD PMID:16537705
- CCND1: EXP from CTD PMID:17606477 | disease progression, ISO PMID:14968434
- PPFIBP2 (PPFIB scaffold protein 2): EXP from CTD PMID:26443449
- RRAS: EXP from CTD PMID:17013881
- RAG1: EXP from CTD PMID:29610475
- NQO1: EXP from CTD PMID:17507624
- PARD3: EXP from CTD PMID:28319090
- MRE11: ISO from CTD PMID:29610475
- H2BC8 (H2B clustered histone 8): EXP from CTD PMID:19208208
- DEGS1: EXP from CTD PMID:17013881
- CYP7B1: EXP from CTD PMID:17639508
- APEX1: EXP from CTD PMID:16406883; IEP PMID:11309329 | susceptibility, IAGP PMID:16406883
- ST14: EXP from CTD PMID:17013881; IEP PMID:18813126
- TBX3: EXP from CTD PMID:29662167
- CD9: EXP from CTD PMID:17013881
- DCAF6: EXP from CTD PMID:24763052
- SMARCA4: IAGP from ClinVar PMID:25741868
- IL1RN: EXP from CTD PMID:16106254
- JADE2: EXP from CTD PMID:29610475
- SESN3: EXP from CTD PMID:24763052
- ETV5: EXP from CTD PMID:27783944
- NRP1: EXP from CTD PMID:17013881
- VAV3: EXP from CTD PMID:17909013
- COMT: EXP from CTD PMID:17013881
- UGT2B15: EXP from CTD PMID:16859836
- MSMB: EXP from CTD PMID:17013881
- MIR106A: EXP from CTD PMID:29845714
- CDKN1B: EXP from CTD PMID:12727815; ISO PMID:18006855 | severity, IEP PMID:18415709
- EIF2AK2: EXP from CTD PMID:17199135
- SERPINF1: EXP from CTD PMID:21671747 | treatment, IMP PMID:20360944
- NAGLU: EXP from CTD PMID:17013881
- GHRHR: disease progression, ISO PMID:15870705
- ARID1A: EXP from CTD PMID:29610475
- SERPINB10: EXP from CTD PMID:16172807
- VIP: EXP from CTD PMID:19189304
- BTG2: IEP PMID:11470758
- ALAD: EXP from CTD PMID:24500903
- TIRAP (TIR domain containing adaptor protein): EXP from CTD PMID:16284379
- MAP2K1: EXP from CTD PMID:32512071
- EGR1 (early growth response 1): EXP from CTD PMID:16552752
- BRCA1: EXP from CTD PMID:17585057
- IL2 (interleukin 2): EXP from CTD PMID:17115417
- PCAT1: EXP from CTD PMID:26752646
- NDST4 (N-deacetylase and N-sulfotransferase 4): EXP from CTD PMID:29662167
- GSTT3P: ISO from CTD PMID:17013881
- RLN2: EXP from CTD PMID:16434975
- SELENOS: EXP from CTD PMID:17013881
- NAGK: EXP from CTD PMID:17013881
- ROBO2: EXP from CTD PMID:29662167
- MXI1: EXP from CTD
- TNFRSF10A: EXP from CTD PMID:17199135
- NUCB2: EXP from CTD PMID:17013881
- CREBBP: EXP from CTD PMID:15378487
- SRD5A2: EXP from CTD PMID:16998812; IEA from GAD PMID:15118671
- AKT1: EXP from CTD PMID:15682402
- WNT11: disease progression, IEP PMID:15520198
- HPGD: EXP from CTD PMID:17013881
- STMN1: EXP from CTD PMID:17455228
- TP53: EXP from CTD PMID:16434975; TAS PMID:23759327; IEA from GAD PMID:15118671
- ERF: EXP from CTD PMID:29610475
- AKAP13: EXP from CTD PMID:28319090
- FZD4: IEP PMID:18068632
- OGG1: EXP from CTD PMID:11956079
- CCNA2: severity, ISO PMID:16452231
- GHR: EXP from CTD PMID:17220348
- RPS19 (ribosomal protein S19): EXP from CTD PMID:17199135
- RALBP1: EXP from CTD PMID:17013881
- TCEAL7: EXP from CTD PMID:19208208
- HDAC1: IEP PMID:15042618; IEP PMID:18212746
- ALOX5: EXP from CTD PMID:30258081
- SCHLAP1 (SWI/SNF complex antagonist associated with prostate cancer 1): EXP from CTD PMID:24076601
- MAP2K5: EXP from CTD PMID:32512071
- NAT1: EXP from CTD PMID:12618593
- CDK2AP2: EXP from CTD PMID:17013881
- BCL2 (BCL2 apoptosis regulator): EXP from CTD PMID:16733517; ISO PMID:18317887
- GCNT1: EXP from CTD PMID:15882971
- MAP3K7: EXP from CTD PMID:17199135
- LRP2: EXP from CTD PMID:22919386
- KLK3 (kallikrein related peptidase 3): EXP from CTD PMID:12644816
- BRAF: EXP from CTD PMID:25735316
- CALR: EXP from CTD PMID:17566973
- SULT2A1: EXP from CTD PMID:21716162
- SDF2L1: EXP from CTD PMID:17013881
- CBR1 (carbonyl reductase 1): EXP from CTD PMID:17013881
- VEGFA: EXP from CTD PMID:12893367
- LAMC1: EXP from CTD PMID:17199135
- LEP: EXP from CTD PMID:15042602
- DHDH: EXP from CTD PMID:21716162
- PARP1: EXP from CTD PMID:15342424
- RAD23B: EXP from CTD PMID:19208208
- MAP2K3: EXP from CTD PMID:32512071
- MAP2K6: EXP from CTD PMID:32512071; IEP PMID:17577251
- IRS1: EXP from CTD PMID:15678496
- RPRD2: EXP from CTD PMID:29610475
- HSPA1A: EXP from CTD PMID:15764345
- POLK (DNA polymerase kappa): EXP from CTD PMID:26046662
- MTAP (methylthioadenosine phosphorylase): EXP from CTD PMID:21716162
- CHD7: EXP from CTD PMID:29610475
- IL18: EXP from CTD PMID:17688413
- ERBB2: EXP from CTD PMID:11222871
- CARM1 (coactivator associated arginine methyltransferase 1): IEP PMID:15221992
- CHD3: EXP from CTD PMID:29610475
- MT2A: EXP from CTD PMID:16574721
- FOXC1: EXP from CTD PMID:17199135
- PLAUR: EXP from CTD PMID:15302576
- MLH1: EXP from CTD PMID:15583422
- EIF3H: EXP from CTD PMID:14997205
- KLF15: EXP from CTD PMID:17013881
- INSR: IEP PMID:18042933
- MED12: EXP from CTD PMID:22610119
- CXCL8: EXP from CTD PMID:16606632
- ITPR1: EXP from CTD PMID:17199135
- RNASE4: EXP from CTD PMID:17013881
- UGT2B17 (UDP glucuronosyltransferase family 2 member B17): EXP from CTD PMID:17826523
- NCOR2: TAS PMID:23759327
- CRYL1: EXP from CTD PMID:17013881
- AGR2: EXP from CTD PMID:17013881
- RB1: EXP from CTD PMID:29610475
- RET: IAGP from ClinVar PMID:24033266
- CCHCR1: EXP from CTD PMID:21743467
- IL10 (interleukin 10): EXP from CTD PMID:16284379
- FGF2: EXP from CTD PMID:12644816
- HMOX1: EXP from CTD PMID:25246272
- PRKDC: EXP from CTD PMID:17196815
- PENK: EXP from CTD PMID:17199135
- MBD2: EXP from CTD PMID:17013881
- SPON2: EXP from CTD PMID:19208208
- EMP3: EXP from CTD PMID:15583422
- P4HB: EXP from CTD PMID:17013881
- GRB7: EXP from CTD PMID:17013881
- KAT5: IEP PMID:23056207
- KDM6A: EXP from CTD PMID:29610475
- PIK3CA: EXP from CTD PMID:17013881; TAS PMID:23759327
- LITAF: EXP from CTD PMID:29845714
- LMTK2: EXP from CTD PMID:18264097
- PAWR: EXP from CTD PMID:15877079
- STARD10: EXP from CTD PMID:17013881
- PTHLH: EXP from CTD PMID:16243370
- LPAR1 (lysophosphatidic acid receptor 1): EXP from CTD PMID:16809448
- NR3C1: EXP from CTD PMID:17199135
- CUL3: EXP from CTD PMID:29610475
- GSTO1: EXP from CTD PMID:17013881
- FBLN5: EXP from CTD PMID:17929269
- XRCC1: EXP from CTD PMID:16406883
- ARID4A: EXP from CTD PMID:29610475
- RNF43: EXP from CTD PMID:29610475
- SLC30A4: disease progression, IEP PMID:12955079
- RPL12: EXP from CTD PMID:17013881
- DEFB1: EXP from CTD PMID:17013881
- TOM1L1: EXP from CTD PMID:17013881
- CHD6 (chromodomain helicase DNA binding protein 6): EXP from CTD PMID:29610475
- SSBP2: EXP from CTD PMID:18559593
- SULT2B1: EXP from CTD PMID:21716162
- ARID2: EXP from CTD PMID:29610475
- MYBBP1A: EXP from CTD PMID:29610475
- ERCC1: disease progression, ISO PMID:22212909
- AURKA: EXP from CTD PMID:17898866; IEP PMID:15754349; IEP PMID:16707419
- TMEFF2: EXP from CTD PMID:23405127
- PDZK1IP1: EXP from CTD PMID:17013881
- GRPR: EXP from CTD PMID:17204703
- GGT1: EXP from CTD PMID:17013881
- UXT: EXP from CTD PMID:19318562
- IL16: EXP from CTD PMID:18264096
- EHBP1: EXP from CTD PMID:23593118
- TIMP4: EXP from CTD PMID:17013881; IEP PMID:16940965
- HMGN5: EXP from CTD PMID:22109888
- GREB1: EXP from CTD PMID:16496412
- BAX: EXP from CTD PMID:17542986; ISO PMID:18317887
- FHIT: EXP from CTD PMID:17548701
- NDRG1: EXP from CTD PMID:15341671
- MACIR: EXP from CTD PMID:30705370
- MBD1: EXP from CTD PMID:29610475
- TST: EXP from CTD PMID:17013881
- SLC22A3: EXP from CTD PMID:17173048
- CYP2D6: ISO from CTD PMID:17013881
- KLF6: EXP from CTD
- STX4 (syntaxin 4): ISO from CTD PMID:17013881
- TJP3: EXP from CTD PMID:17013881
- PPP3CA: EXP from CTD PMID:17199135
- ATP7B: EXP from CTD PMID:25320179
- DHX30: EXP from CTD PMID:29610475
- PRRX1: EXP from CTD PMID:19208208
- TCN2: EXP from CTD PMID:17013881
- NFIC: EXP from CTD PMID:17199135
- CELF2: EXP from CTD PMID:28319090
- MDM2: EXP from CTD PMID:20875869
- FGF8: IEP PMID:11406643 | disease progression, IEP PMID:10343609; IEP PMID:12778074
- CDK1: IDA PMID:17460776; ISO PMID:17575168
- MIR21: EXP from CTD PMID:23272133
- PLAU: EXP from CTD PMID:11454671
- COL15A1: EXP from CTD PMID:29610475
- ARL6IP1: EXP from CTD PMID:17199135
- ID3: EXP from CTD PMID:17199135
- NTHL1: IAGP from ClinVar PMID:28492532
- ATAD3A: EXP from CTD PMID:21584487
- ADI1: EXP from CTD PMID:17786183
- SOX2 (SRY-box transcription factor 2): EXP from CTD PMID:27415467
- HSD17B3: EXP from CTD PMID:12210481
- COL5A3: EXP from CTD PMID:29610475
- TMSB4X: EXP from CTD PMID:17916567
- ZIC2: EXP from CTD PMID:17173048
- DNMT1 (DNA methyltransferase 1): EXP from CTD PMID:22581815; ISO PMID:20584988 | treatment, ISO PMID:24038143
- FGFR4: EXP from CTD PMID:15448004
- PAX6: EXP from CTD PMID:29610475
- ITGB3: EXP from CTD PMID:16158739
- GSTT1: EXP from CTD PMID:11275366
- AREG: IEP PMID:14716741
- ERP29: EXP from CTD PMID:17013881
- MBTPS1: EXP from CTD PMID:17013881
- CCNH: EXP from CTD PMID:30705370
- LPL: EXP from CTD PMID:15386377
- PHB1: IEP PMID:18384941
- DNMT3B: EXP from CTD PMID:16012746
- CYP3A4: EXP from CTD PMID:15496535
- EZH2: EXP from CTD PMID:17003774
- B2M: EXP from CTD PMID:17404077
- GOLGA4: EXP from CTD PMID:17013881
- RNF31: EXP from CTD PMID:29610475
- CLPTM1L: EXP from CTD PMID:19151717
- QARS1: EXP from CTD PMID:17013881
- PALB2: EXP from CTD PMID:29610475
- PVR: EXP from CTD PMID:30614027
- EHF (ETS homologous factor): EXP from CTD PMID:17013881
- PAQR4: EXP from CTD PMID:27415467
- RFK: EXP from CTD PMID:21308351
- MYC: EXP from CTD PMID:17173048
- GSK3B: EXP from CTD PMID:16421604
- BRCA2: EXP from CTD PMID:29610475
- MSR1: EXP from CTD PMID:16998812
- NCOA1: EXP from CTD PMID:12237244
- CHEK2: EXP from CTD PMID:12533788
- CST1: EXP from CTD PMID:19208208
- GDF15: EXP from CTD PMID:16775185
- BRD4: EXP from CTD PMID:24763052
- APPL2: EXP from CTD PMID:17013881
- SP5: EXP from CTD PMID:17013881
- GSTM1: EXP from CTD PMID:11275366
- CD276: EXP from CTD PMID:30614027
- TXNRD2 (thioredoxin reductase 2): EXP from CTD PMID:21716162
- PTRH2: EXP from CTD PMID:17199135
- CCNE1: disease progression, ISO PMID:14968434
- SENP6: EXP from CTD PMID:29662167
- CYP11B2: EXP from CTD PMID:25735316
- SPP1: ISO PMID:15867270
- CTNNB1: EXP from CTD PMID:17363566; ISO PMID:17638904
- CIZ1: EXP from CTD PMID:24763052
- SERPINA3: EXP from CTD PMID:18383875
- RPL11: EXP from CTD PMID:29662167
- JAK1: EXP from CTD PMID:29610475
- CST6: EXP from CTD PMID:19503093
- DIABLO: EXP from CTD PMID:17718901
- ZFAND5: EXP from CTD PMID:17199135
- NCOR1: EXP from CTD PMID:29610475
- CHUK: ISO PMID:18317887
- NKX3-1: EXP from CTD PMID:16817226
- B4GALT4 (beta-1,4-galactosyltransferase 4): EXP from CTD PMID:17013881
- WAC: EXP from CTD PMID:28319090
- PRNP: EXP from CTD PMID:17199135
- ERCC2: EXP from CTD PMID:17695467
- GUCD1: EXP from CTD PMID:24763052
- MATN4: EXP from CTD PMID:29610475
- CYP17A1: EXP from CTD PMID:15538743
- NEDD4: TAS PMID:17726579
- CAMKK2: EXP from CTD PMID:28634229

Shown not to apply (2):
- MAP2K6 : no association, IDA PMID:16322247
- MAP3K7 : no association, IAGP PMID:12967473
